Structure: muscle cell of A1-7 ventral oblique muscle 3
Species: Drosophila melanogaster
Database: Alliance of Genome Resources curated wild-type expression
Description: Any muscle cell (FBbt:00005074) that is part of some A1-7 ventral oblique muscle 3 (FBbt:00058446).
Identifier: FBbt:00000619
Synonyms: A1-7 veo3 cell; A1-7 VO3 cell; muscle cell of A1-7 ventral external oblique 3
Parent terms: is a A1-7 ventral oblique muscle cell; is a muscle cell of ventral oblique muscle 3; part of A1-7 ventral oblique muscle 3
Child terms with annotated genes: muscle cell of abdominal 1 ventral oblique muscle 3 (1); muscle cell of abdominal 7 ventral oblique muscle 3 (1)

Genes expressed here (1):
- caps (capricious): (embryonic stage, RNA in situ) PMID:9641918; (embryonic stage, in situ reporter) PMID:9641918

Further genes annotated to more specific terms (1):
- Tl (Toll)
